T-tubule organization
Homo sapiens, Gene Ontology annotations

A process that is carried out at the cellular level that results in the assembly, arrangement of constituent parts, or disassembly of the T-tubule. A T-tubule is an invagination of the plasma membrane of a muscle cell that extends inward from the cell surface around each myofibril.

Identifier: GO:0033292
Synonyms: T-tubule organisation; transverse tubule organization
Parent terms: is a membrane organization; part of plasma membrane organization; part of muscle cell development
Aspect: biological process
Evidence codes: IDA direct assay; ISS sequence or structural similarity; TAS traceable author statement

Genes annotated directly (3):
- ANK2 (ankyrin 2): involved in, ISS (occurs in cardiac muscle cell; occurs in cardiac ventricle)
- BIN1 (bridging integrator 1): involved in, IDA PMID:24755653; ISS (occurs in cardiac muscle cell)
- CAV3 (caveolin 3): involved in, TAS PMID:12847114
